Relations of Homo sapiens CCDC144CP in curated interaction databases, through Pathway Commons

CCDC144CP interacts with VIRMA (BioGRID) [PMID 29507755].